Guide to Pharmacology Chemical Ligands of Receptors
Organism: Homo sapiens
Source: Harmonizome
Chemical ligand-receptor interactions curated by experts

ADORA1, ADORA2A, ADORA2B, ADORA3 (FK-453)
SENP8 (3-amino-6 6-dimethyl-2-phenyl-8H-pyrano[4 5-e]pyridazine-4-carbonitrile)
HCAR2 (β-D-hydroxybutyric acid)
PTH2R (TIP39-(7-39) (mouse))
HCAR2 (5-butyl-1H-pyrazole-3-carboxylic acid)
GPR183 (7β-hydroxycholesterol; A 7beta-hydroxy steroid that has formula C27H46O2. (Chemical Entities of Biological Interest Ontology, CHEBI_42989))
FFAR2, FFAR3 (propanoic acid)
FDFT1 (3-[2-(4-phenylphenyl)ethyl]-1-azabicyclo[2.2.2]octane)
HMGCR ((3S)-4-({2-[2-(4-fluoro-3-methylphenyl)-4-methyl-6-(propan-2-yl)phenyl]ethyl}(hydroxy)phosphoryl)-3-hydroxybutanoic acid)
HMGCR ((3R 5R)-7-[(1S 2S 3R 6S)-2-{[(2 2-dimethylbutanoyl)oxy]methyl}-6-methyl-3-propylcyclohexyl]-3 5-dihydroxyheptanoic acid)
HMGCR ((3S)-3-{[(2S)-1-[(2S)-2-(2-aminoacetamido)-4-methylpentanoyl]pyrrolidin-2-yl]formamido}-3-({[(carboxymethyl)carbamoyl]methyl}carbamoyl)propanoic acid)
AGTR1 (5-butyl-methyl immidazole carboxylate 30)
SUCNR1 (2-{4-[5-(3-Chloro-4-trifluoromethoxyphenyl)-[1 3 4]oxadiazol-2-yl]butyl}-[1 8]naphthyridine)
AVPR2 ([125I]d(CH2)5[D-Ile2 Ile4 Tyr-NH29]AVP)
AVPR1A, AVPR1B, AVPR2 ([Phaa1 D-Tyr(Et)2 Val4 Lys6 Tyr-NH28 des-Gly9]AVP)
HMGCR ((1S 3R 4R 4aR 7S 8S)-4-[(benzylcarbamoyl)oxy]-8-{2-[(4R)-4-hydroxy-6-oxooxan-2-yl]ethyl}-3 7-dimethyl-decahydronaphthalen-1-yl 2 2-dimethylbutanoate)
GABBR1 (2-hydroxy-saclofen)
GPBAR1 (betulinic acid; A pentacyclic triterpenoid that is lupane having a double bond at position 20(29) as well as 3beta-hydroxy and 28-carboxy substituents. It is found in the bark and other plant parts of several species of plants including Syzygium claviflorum. It exhibits anti-HIV, antimalarial, antineoplastic and anti-inflammatory properties. (Chemical Entities of Biological Interest Ontology, CHEBI_3087))
TACR2 (SB 414240)
FDFT1 (({[({4-[(1E)-2 6-dimethylhepta-1 5-dien-1-yl]phenyl}methoxy)methyl](hydroxy)phosphoryl}methyl)phosphonic acid)
P2RY14 (α.β-methylene-2-thio-UDP)
FSHR (FSH deglycosylated α/β)
CHRNA7 (α-conotoxin ImI)
FDFT1 ((6R 7R)-1-[(4S 5R)-4-(acetyloxy)-5-benzyl-3-methylidenehexyl]-4 7-dihydroxy-6-{[(11-phenoxyundecyl)carbamoyl]oxy}-2 8-dioxabicyclo[3.2.1]octane-3 4 5-tricarboxylic acid)
CCR3 (RO116-9132/238)
HMGCR ((3R)-7-[(1S 2S 4aR 6S 8S)-2 6-dimethyl-8-{[(2S)-2-methylbutanoyl]oxy}-1 2 4a 5 6 7 8 8a-octahydronaphthalen-1-yl]-3-hydroxy-5-oxoheptanoic acid)
AVPR1A, AVPR1B, AVPR2 ([Phaa1 D-Tyr(Et)2 Lys6 des-Gly9]AVP)
ADGRL1, ADGRL2 (α-latrotoxin)
MVK (trans trans-farnesyl diphosphate)
FPR2 (PSMα3)
